GO term: galactose metabolic process
Species: Dictyostelium discoideum
Database: Gene Ontology annotations
Description: The chemical reactions and pathways involving galactose, the aldohexose galacto-hexose. D-galactose is widely distributed in combined form in plants, animals and microorganisms as a constituent of oligo- and polysaccharides; it also occurs in galactolipids and as its glucoside in lactose and melibiose.
Identifier: GO:0006012
Synonyms: galactose metabolism
Parent terms: is a hexose metabolic process
Child terms with annotated genes: galactose catabolic process (3)
Aspect: biological process
Evidence codes: IBA biological aspect of ancestor; IEA electronic annotation

Genes annotated directly (5):
- DDB_G0282525 (hypothetical protein): involved in, IEA
- uppA (UDP-glucose pyrophosphorylase): involved in, IEA
- galK (hypothetical protein): involved in, IEA; IBA
- galE (UDP-glucose 4-epimerase): involved in, IEA
- DDB_G0293982 (hypothetical protein): involved in, IBA

Further genes annotated to more specific terms (2):
- glb2 (glycoside hydrolase family 35 protein)
- glb1 (glycoside hydrolase family 35 protein)
